Organism: Macaca mulatta
Source: Gene Ontology annotations
Aspect: biological process
Evidence codes: IBA biological aspect of ancestor; IEA electronic annotation

Genes annotated directly (2):
- CTH (cystathionine gamma-lyase): involved in, IEA; IBA
- CBS (cystathionine beta-synthase): involved in, IEA; IBA

GO term: L-cysteine biosynthetic process
The chemical reactions and pathways resulting in the formation of L-cysteine, 2-amino-3-mercaptopropanoic acid.
Identifier: GO:0019344
Synonyms: cysteine anabolism; cysteine biosynthesis; cysteine formation; cysteine synthesis
Parent terms: is a sulfur amino acid biosynthetic process; is a serine family amino acid biosynthetic process; is a proteinogenic amino acid biosynthetic process
